# 16699793-Table1

Organism: Homo sapiens
Source: Harmonizome dataset GeneSigDB Published Gene Signatures
Set type: PubMedID
Association: gene-PubMedID associations by PubMedID of publication reporting gene signature
Measurement: association by data aggregation

Genes (51):
- ERCC1 (ERCC excision repair 1, endonuclease non-catalytic subunit)
- RRM2 (ribonucleotide reductase regulatory subunit M2)
- PARP1 (poly(ADP-ribose) polymerase 1)
- PRPS1 (phosphoribosyl pyrophosphate synthetase 1)
- NME1 (NME/NM23 nucleoside diphosphate kinase 1)
- UCK2 (uridine-cytidine kinase 2)
- ACTB (actin beta)
- PCNA (proliferating cell nuclear antigen)
- HPRT1 (hypoxanthine phosphoribosyltransferase 1)
- SOD2 (superoxide dismutase 2)
- CDA (cytidine deaminase)
- UNG (uracil DNA glycosylase)
- SLC29A1 (solute carrier family 29 member 1 (Augustine blood group))
- SLC35G6 (solute carrier family 35 member G6)
- UMPS (uridine monophosphate synthetase)
- VEGFB (vascular endothelial growth factor B)
- TK1 (thymidine kinase 1)
- SLC29A2 (solute carrier family 29 member 2)
- DPYD (dihydropyrimidine dehydrogenase)
- CMPK1 (cytidine/uridine monophosphate kinase 1)
- TYMS (thymidylate synthetase)
- TOP2A (DNA topoisomerase II alpha)
- IMPDH1 (inosine monophosphate dehydrogenase 1)
- ABCC1 (ATP binding cassette subfamily C member 1 (ABCC1 blood group))
- GAPDH (glyceraldehyde-3-phosphate dehydrogenase)
- LIG3 (DNA ligase 3)
- TYMP (thymidine phosphorylase)
- NT5E (5'-nucleotidase ecto)
- ADK (adenosine kinase)
- SOD1 (superoxide dismutase 1)
- XRCC1 (X-ray repair cross complementing 1)
- DCTD (dCMP deaminase)
- TOP2B (DNA topoisomerase II beta)
- HSPB1 (heat shock protein family B (small) member 1)
- MTHFD1 (methylenetetrahydrofolate dehydrogenase, cyclohydrolase and formyltetrahydrofolate synthetase 1)
- DCK (deoxycytidine kinase)
- POLB (DNA polymerase beta)
- POLD1 (DNA polymerase delta 1, catalytic subunit)
- FPGS (folylpolyglutamate synthase)
- E2F1 (E2F transcription factor 1)
- APRT (adenine phosphoribosyltransferase)
- LIG1 (DNA ligase 1)
- CTPS1 (CTP synthase 1)
- RPS9 (ribosomal protein S9)
- RRM1 (ribonucleotide reductase catalytic subunit M1)
- TOP1 (DNA topoisomerase I)
- ITGA3 (integrin subunit alpha 3)
- LIG4 (DNA ligase 4)
- UPP1 (uridine phosphorylase 1)
- TP53 (tumor protein p53)
- ABCB1 (ATP binding cassette subfamily B member 1)

Study: PMID:16699793
Link: http://genesigdb.org/genesigdb/signaturedetail.jsp?signatureId=16699793-Table1
